Organism: Homo sapiens
Source: Enrichr library BioPlex 2017
Set type: proteins that physically interact with the named protein or belong to its complex
Resource: http://bioplex.hms.harvard.edu/

Genes (13):
RPS8, MRPL10, CIRBP, MRPS30, MRPL4, MRPL41, MRPL47, HNRNPA1, MRPL50, RPL13, MRPL39, MRPL42, MRPL28

Set: MRPL1
